hypoxemia
Homo sapiens, Harmonizome dataset GeneRIF Biological Term Annotations

An abnormally low level of blood oxygen. (Human Phenotype Ontology, HP_0012418)

Set type: biological term
Association: gene-biological term associations from literature-supported statements describing functions of genes
Measurement: association by literature curation

Genes (13):
GPD1, CHI3L1, SERPINE2, ADIPOQ, EPHX1, TIMP1, CTF1, MPO, NOS2, HCRT, KCNMB1, ACE, CX3CL1
